celiac
Homo sapiens, Harmonizome dataset GeneRIF Biological Term Annotations

Set type: biological term
Association: gene-biological term associations from literature-supported statements describing functions of genes
Measurement: association by literature curation

Genes (109):
- TMPRSS6 (transmembrane serine protease 6)
- PPP6C (protein phosphatase 6 catalytic subunit)
- FUT2 (fucosyltransferase 2 (H blood group))
- ATG16L1 (autophagy related 16 like 1)
- HLA-DQA1 (major histocompatibility complex, class II, DQ alpha 1)
- IL2 (interleukin 2)
- IL15 (interleukin 15)
- HLA-DRB1 (major histocompatibility complex, class II, DR beta 1)
- TNFRSF8 (TNF receptor superfamily member 8)
- ADA (adenosine deaminase)
- PON3 (paraoxonase 3)
- CD80 (CD80 molecule)
- DPP4 (dipeptidyl peptidase 4)
- SELE (selectin E)
- CD14 (CD14 molecule)
- IL17A (interleukin 17A)
- MICA (MHC class I polypeptide-related sequence A)
- ICAM1 (intercellular adhesion molecule 1)
- CXCL10 (C-X-C motif chemokine ligand 10)
- CTLA4 (cytotoxic T-lymphocyte associated protein 4)
- IL12A (interleukin 12A)
- GSR (glutathione-disulfide reductase)
- TGM1 (transglutaminase 1)
- LCT (lactase)
- PON1 (paraoxonase 1)
- FOXP3 (forkhead box P3)
- REG1A (regenerating family member 1 alpha)
- PTPN22 (protein tyrosine phosphatase non-receptor type 22)
- RETN (resistin)
- HP (haptoglobin)
- CCR9 (C-C motif chemokine receptor 9)
- IL1B (interleukin 1 beta)
- FCGR3A (Fc gamma receptor IIIa)
- HLA-DQB1 (major histocompatibility complex, class II, DQ beta 1)
- GTF2A1 (general transcription factor IIA subunit 1)
- IL21 (interleukin 21)
- PPARG (peroxisome proliferator activated receptor gamma)
- PTPRK (protein tyrosine phosphatase receptor type K)
- HLA-DRB3 (major histocompatibility complex, class II, DR beta 3)
- HIF1A (hypoxia inducible factor 1 subunit alpha)
- CREBBP (CREB binding lysine acetyltransferase)
- IL18 (interleukin 18)
- IRF1 (interferon regulatory factor 1)
- TGFB3 (transforming growth factor beta 3)
- THEMIS (thymocyte selection associated)
- CXCR3 (C-X-C motif chemokine receptor 3)
- MICB (MHC class I polypeptide-related sequence B)
- HACE1 (HECT domain and ankyrin repeat containing E3 ubiquitin protein ligase 1)
- CIITA (class II major histocompatibility complex transactivator)
- ADAD1 (adenosine deaminase domain containing 1)
- IL23R (interleukin 23 receptor)
- CD4 (CD4 molecule)
- NKX2-3 (NK2 homeobox 3)
- IBD5 (inflammatory bowel disease 5)
- CLEC16A (C-type lectin domain containing 16A)
- TNF (tumor necrosis factor)
- KCNJ11 (potassium inwardly rectifying channel subfamily J member 11)
- NEWENTRY
- TLR4 (toll like receptor 4)
- MBL2 (mannose binding lectin 2)
- S100B (S100 calcium binding protein B)
- SERPINE2 (serpin family E member 2)
- IRGM (immunity related GTPase M)
- KIR2DL5B (killer cell immunoglobulin like receptor, two Ig domains and long cytoplasmic tail 5B)
- ADIPOQ (adiponectin, C1Q and collagen domain containing)
- GHRL (ghrelin and obestatin prepropeptide)
- TSLP (thymic stromal lymphopoietin)
- GZMB (granzyme B)
- PI3 (peptidase inhibitor 3)
- KIR3DL1 (killer cell immunoglobulin like receptor, three Ig domains and long cytoplasmic tail 1)
- CNR1 (cannabinoid receptor 1)
- MIF (macrophage migration inhibitory factor)
- PBX3 (PBX homeobox 3)
- CELIAC2 (celiac disease 2)
- CD28 (CD28 molecule)
- IL18RAP (interleukin 18 receptor accessory protein)
- VDR (vitamin D receptor)
- IL2RA (interleukin 2 receptor subunit alpha)
- BLTP1 (bridge-like lipid transfer protein family member 1)
- UBD (ubiquitin like modifier D)
- SOD1 (superoxide dismutase 1)
- ICOS (inducible T cell costimulator)
- TGM2 (transglutaminase 2)
- RHOA (ras homolog family member A)
- CCR3 (C-C motif chemokine receptor 3)
- CD209 (CD209 molecule)
- IFNG (interferon gamma)
- TGM3 (transglutaminase 3)
- NFKB1 (nuclear factor kappa B subunit 1)
- LEP (leptin)
- CD163 (CD163 molecule)
- MYO9B (myosin IXB)
- DUSP10 (dual specificity phosphatase 10)
- MLN (motilin)
- SERPINE1 (serpin family E member 1)
- TFRC (transferrin receptor)
- CD3G (CD3 gamma subunit of T-cell receptor complex)
- FCGR2A (Fc gamma receptor IIa)
- STAT1 (signal transducer and activator of transcription 1)
- CNR2 (cannabinoid receptor 2)
- IL12B (interleukin 12B)
- PON2 (paraoxonase 2)
- MADCAM1 (mucosal vascular addressin cell adhesion molecule 1)
- GPX1 (glutathione peroxidase 1)
- IL10 (interleukin 10)
- TGFB1 (transforming growth factor beta 1)
- MTHFR (methylenetetrahydrofolate reductase)
- IL6 (interleukin 6)
- S100A9 (S100 calcium binding protein A9)
